Organism: Schizosaccharomyces pombe
Source: PomBase single-locus phenotype annotations

Genes whose perturbation gives this phenotype (3):
- ssb1 (DNA replication factor A subunit Ssb1): rad11-D223Y (amino_acid_mutation, Not assayed or wild type, reporter gene assay) PMID:14654689
- rad9 (checkpoint clamp complex protein Rad9): rad9-T225D (amino_acid_mutation, Not assayed or wild type, Other) PMID:17515930
- swi5 (protein Swi5): swi5-39 (partial_amino_acid_deletion, Not assayed or wild type, reporter gene assay) PMID:1874411

Phenotype: normal mitotic recombination frequency
A cellular process phenotype in which the frequency of occurrence of mitotic recombination is normal (i.e. indistinguishable from wild type).
Identifier: FYPO:0004437
Synonyms: normal mitotic recombination frequency during vegetative growth; normal occurrence of mitotic recombination
Parent terms: is a normal cellular process during vegetative growth
